GO term: oxidoreductase activity, acting on the CH-NH2 group of donors
Species: Bos taurus
Database: Gene Ontology annotations
Description: Catalysis of an oxidation-reduction (redox) reaction in which a CH-NH2 group acts as a hydrogen or electron donor and reduces a hydrogen or electron acceptor.
Identifier: GO:0016638
Parent terms: is a oxidoreductase activity
Child terms with annotated genes: oxidoreductase activity, acting on the CH-NH2 group of donors, NAD or NADP as acceptor (2); oxidoreductase activity, acting on the CH-NH2 group of donors, oxygen as acceptor (18); oxidoreductase activity, acting on the CH-NH2 group of donors, disulfide as acceptor (1)
Aspect: molecular function
Evidence codes: IEA electronic annotation

Genes annotated directly (1):
- PNPO (pyridoxamine 5'-phosphate oxidase): enables, IEA

Further genes annotated to more specific terms (20):
- AOC1 (amine oxidase copper containing 1)
- AOC2 (amine oxidase copper containing 2)
- AOC3 (amine oxidase copper containing 3)
- ASPDH (aspartate dehydrogenase domain containing)
- DAO (D-amino acid oxidase)
- DDO (D-aspartate oxidase)
- F1MZA0
- GLDC (glycine decarboxylase)
- GLUD1 (glutamate dehydrogenase 1)
- IL4I1 (interleukin 4 induced 1)
- LOC100138645 (primary amine oxidase, liver isozyme)
- LOX (lysyl oxidase)
- LOXL1 (lysyl oxidase like 1)
- LOXL2 (lysyl oxidase like 2)
- LOXL3 (lysyl oxidase like 3)
- LOXL4 (lysyl oxidase like 4)
- MAOA (monoamine oxidase A)
- MAOB (monoamine oxidase B)
- O46406
- SAO (amine oxidase, copper containing 3)
